Organism: Schizosaccharomyces pombe
Source: PomBase single-locus phenotype annotations

Genes whose perturbation gives this phenotype (5):
- rpc34 (DNA-directed RNA polymerase III complex subunit Rpc34): rpc34-hmt4 (unknown, Not assayed or wild type, gel electrophoresis) PMID:29330317
- sla1 (La-motif domain-containing protein): sla1delta (deletion, transcript expression level) PMID:28977649
- tor2 (TORC1 serine/threonine protein kinase Tor2): tor2-L2048S (amino_acid_mutation, Not assayed or wild type, quantitative PCR) PMID:31833215
- trm6 (translation initiation factor eIF-3 gamma subunit Gcd10): trm6delta (deletion, transcript expression level) PMID:35901126
- trm8 (tRNA (guanine-N7-)-methyltransferase catalytic subunit Trm8): trm8delta (deletion, gel electrophoresis) PMID:32841241

Further genes annotated to more specific terms (1):
trz2

Phenotype: decreased mature tRNA level during vegetative growth
A cell phenotype observed in the vegetative growth phase of the life cycle in which the amount of mature transfer RNA (tRNA) measured in a cell is lower than normal. Total tRNA or a specific tRNA may be affected.
Identifier: FYPO:0002583
Synonyms: decreased mature transfer RNA level during vegetative growth; decreased mature tRNA transcript level during vegetative growth; reduced mature tRNA level during vegetative growth
Parent terms: is a altered mature tRNA level during vegetative growth; is a decreased pre-tRNA or mature level during vegetative growth
Child terms with annotated genes: decreased mature mitochondrial tRNA level (1)
